Organism: Gallus gallus
Source: Gene Ontology annotations
Aspect: biological process
Evidence codes: IBA biological aspect of ancestor; IEA electronic annotation; ISS sequence or structural similarity

Genes annotated directly (4):
- BLZF1 (basic leucine zipper nuclear factor 1): involved in, IEA; IBA
- GOLGA7 (golgin A7): involved in, ISS; IBA; IEA
- RAB10 (RAB10, member RAS oncogene family): involved in, ISS
- RAB34 (RAB34, member RAS oncogene family): involved in, IBA; IEA

Genes annotated directly: involved in, IEA (12):
- KRT18 (keratin 18)
- OPTN (optineurin)
- GGA1 (golgi associated, gamma adaptin ear containing, ARF binding protein 1)
- ANK3 (ankyrin 3)
- RAB26 (RAB26, member RAS oncogene family)
- GOLGA4 (golgin A4)
- RAB31 (RAB31, member RAS oncogene family)
- AMN (amnion associated transmembrane protein)
- RAB11FIP3 (RAB11 family interacting protein 3)
- GGA3 (golgi associated, gamma adaptin ear containing, ARF binding protein 3)
- SPTBN1 (spectrin beta, non-erythrocytic 1)
- GGA2 (golgi associated, gamma adaptin ear containing, ARF binding protein 2)

Genes annotated directly: involved in, IBA (7):
GOLPH3, GOLPH3L, NSF, PHAF1, PREPL, SYS1, VAMP7

GO term: Golgi to plasma membrane protein transport
The directed movement of proteins from the Golgi to the plasma membrane in transport vesicles that move from the trans-Golgi network to the plasma membrane. Golgi to plasma membrane transport precedes exocytosis.
Identifier: GO:0043001
Parent terms: is a Golgi to plasma membrane transport; is a protein transport; is a establishment of protein localization to plasma membrane; is a protein localization to plasma membrane
